# Combined Osteogenesis Imperfecta and Ehlers-Danlos Syndrome 2

Organism: Rattus norvegicus
Source: Rat Genome Database disease ontology annotations
Evidence codes: ISO sequence orthology

An autosomal dominant generalized connective tissue disorder characterized by features of both osteogenesis imperfecta (bone fragility, long bone fractures, blue sclerae) and Ehlers-Danlos syndrome (joint hyperextensibility, soft and hyperextensible skin, abnormal wound healing, easy bruising, vascular fragility). (OMIM)

Genes annotated directly (1):
- Col1a2 (collagen type I alpha 2 chain): ISO from OMIM; ISO from ClinVar PMID:10027910

Identifier: DOID:9007779
Synonyms: OIEDS2; OIEDS syndrome 2
Parent terms: is a Combined Osteogenesis Imperfecta and Ehlers-Danlos Syndrome
